Gene list: papillomatosis
Species: Homo sapiens
Database: Harmonizome dataset GeneRIF Biological Term Annotations
Set type: biological term
Association: gene-biological term associations from literature-supported statements describing functions of genes
Measurement: association by literature curation

Genes (9):
- BCL2 (BCL2 apoptosis regulator)
- EGFR (epidermal growth factor receptor)
- KIR2DS1 (killer cell immunoglobulin like receptor, two Ig domains and short cytoplasmic tail 1)
- KIR3DS1 (killer cell immunoglobulin like receptor, three Ig domains and short cytoplasmic tail 1)
- MYC (MYC proto-oncogene, bHLH transcription factor)
- RAC1 (Rac family small GTPase 1)
- TAP1 (transporter 1, ATP binding cassette subfamily B member)
- TMC6 (transmembrane channel like 6)
- TP53 (tumor protein p53)
